Organism: Homo sapiens
Source: DSigDB
Evidence: ChEMBL activity

Targets (1):
- ABCC1 (ATP binding cassette subfamily C member 1 (ABCC1 blood group))

Compound: VERLUKAST
